Organism: Mus musculus
Source: miEAA, NPInter mature

microRNAs (2):
mmu-miR-199a-3p, mmu-miR-199b-3p

microRNA set: Sacs
